# 5-oxoprolinase (ATP-hydrolyzing) activity

Organism: Macaca mulatta
Source: Gene Ontology annotations
Aspect: molecular function
Evidence codes: IBA biological aspect of ancestor

Catalysis of the reaction: 5-oxo-L-proline + ATP + 2 H2O = L-glutamate + ADP + 2 H+ + phosphate.

Genes annotated directly (1):
- OPLAH (5-oxoprolinase, ATP-hydrolysing): enables, IBA

Identifier: GO:0017168
Parent terms: is a hydrolase activity, acting on carbon-nitrogen (but not peptide) bonds, in cyclic amides
